# EBF transcription factors (EBF)

Organism: Homo sapiens
Source: HGNC gene groups

The EBF transcription factor family is composed of four members (EBF1–4) characterized by a helix-loop-helix (HLH) motif with resemblance to those found in basic HLH proteins. However, rather than a basic HLH, EBF utilizes a unique domain including a zinc coordination motif to bind DNA as dimers to two pseudo-palindromic half-sites separated by two base pairs. Although EBF proteins were first identified in B-lymphocytes and olfactory neurons, they have now been shown to be involved in the development and function of a large number of specialized cells including adipocytes and osteoclasts. References: PMID:20592035, PMID:12446759, PMID:11578857, PMID:19996307.

Members (4):
EBF1 EBF4 EBF3 EBF2

Identifier: HGNC group 1646
